Organism: Homo sapiens
Source: Harmonizome dataset TISSUES Text-mining Tissue Protein Expression Evidence Scores
Set type: tissue
Association: protein-tissue associations from automated text-mining of biomedical literature
Measurement: association by text-mining

Genes (93):
RSRC2, SPRR3, KRT4, CDX2, TOM1L1, MAML1, ANXA10, DCLK1, HELZ, MUC21, SPRR2A, PTGS2, CDX1, MUC2, EPC2, MIR25, GDI2, POLB, MSI1, PCTP, LGR5, FHIT, HMX2, NOX5, ALDH2,
CCND1, ADGRL1, CDKN2A, DEFA5, KRT7, OCM2, KRT8, OCM, AGR2, ELF3, LTA4H, REEP5, TP73, ANXA1, S100A10, BAD, PDIA3, SOX4, KLF6, LGALS3BP, S100P, KLF5, ALOX12, DNMT1, GPA33,
DMBT1, RNGTT, ATOH1, KRT14, RARRES2, MMP1, MMP14, CDH1, SOX9, TP53, BMP4, HES5, MGMT, MIXL1, CAMK2B, TLR9, CYP2E1, GPX3, TFF1, SHH, PCNA, CD247, FOXA2, CLDN7, GATA6,
DNMT3A, FLT4, BIRC2, P4HB, ATP12A, ATP4A, TFF3, RBPJ, NOX1, GADD45A, IVL, MIB1, MAPK9, NOTCH3, TLR5, PLA2G4A, S100A8, DKK1

Gene set: esophageal squamous epithelium
